toll-like receptor TLR1:TLR2 signaling pathway
Bos taurus, Gene Ontology annotations

The series of molecular signals initiated by a ligand binding of a heterodimeric TLR1:TLR2 complex, followed by transmission of the signal by the activated receptor, and ending with the regulation of a downstream cellular process, e.g. transcription.

Identifier: GO:0038123
Synonyms: TLR2:TLR1 signaling pathway; toll-like receptor TLR1:TLR2 signalling pathway
Parent terms: is a toll-like receptor signaling pathway
Aspect: biological process
Evidence codes: IEA electronic annotation

Genes annotated directly (1):
- TIRAP (TIR domain containing adaptor protein): involved in, IEA
